# ELF2 (E74 like ETS transcription factor 2)

Organism: Homo sapiens
Source: ChEA3 tissue library, lung
Content: genes co-expressed with the factor in samples of this tissue

Co-expressed genes (300):
ZNF808, TET2, BAZ2B, EPC1, N4BP2L2, HYCC2, ZGRF1, XRN1, CARF, PHIP, APOL6, JMJD1C, HOOK3, AGO3, ZNF292, MBD5, AGO4, CFLAR, BRWD1, ZBTB37, SENP7, ABHD18, ATAD2B, CASP10, MDM4,
CSPG4P12, MAGI2, USP15, ZNF451, CHD9, HIVEP1, ZC3H6, HELZ, SHPRH, SCAI, LYST, RP11-437B10.1, REV3L, ACTR3C, UBR2, KIAA0825, ANKRD12, CCDC144BP, RC3H1, PHC3, FNTA, LNPEP, BRD10, RGPD5, ZNF33A,
SCAPER, KMT2C, ZRANB3, CREBRF, PDE3B, CENPC, TNRC6C, BLTP1, ZEB2, ARID4B, MORC3, POLR2J3, DGKH, PDS5B, S100PBP, REL, INPP5B, DOP1A, CCDC66, ZNF708, ELMO1, TUT4, TOGARAM1, PRDM5, SPG11,
CCDC186, VPS13B, PPP1R12A, FBXW7, LCOR, AKAP9, FER, UTRN, TBCK, NHSL2, PIK3C3, KMT2E, TNRC6B, ZNF264, LRIG2, SETD2, STX17, CCDC171, LCN15, ZNF568, PPM1K, ZFP14, RIT1, ZNF441, DDHD1,
ABCA6, CNTRL, ZNF280D, SETX, BNIP2, ZNF430, PDE4DIP, CEP350, SYDE2, FBXL20, ZSCAN25, OLA1P3, SP100, PHF3, RPAP2, KIAA1958, WDR7, MAP3K1, NCOA1, TLR10, ANKRD36, TVP23C, FGD4, RP11-147I3.1, ZNF506,
KANSL1L, ZNF91, ZNF37BP, ZNF814, NPIPB4, CHD2, FRA10AC1, FGF13, ZFYVE16, ZNF737, TMEM168, ARID1B, CELF2, PCM1, BRAF, SSBP2, CARD8, ATXN1, HELB, SOD2, SMCHD1, GCC2, THUMPD1, TRIM22, PLEKHM3,
SSH2, SCAF11, ZNF224, NAIP, SLFN12L, KLHL24, SPATA6L, DOCK8, PTBP2, SZT2, INO80D, LATS1, ALPK1, NKTR, RBMS3, ZNF33B, SMAD2, ATF7IP, ADAM32, ZNF678, MCTP2, USF3, XAF1, RUFY3, CYLD,
ITSN2, CTD-2554C21.2, RCSD1, DNAJB14, MYCBP2, ZNF557, ACSM2B, ZNF529, MCM9, LPAR6, TRANK1, TIGD1, NCOA2, SYNE1, ZNF141, ATM, PRDM2, NBPF19, VPS13C, TTC39B, ODF2L, NOPCHAP1, SLC30A4, UBN2, HERC1,
FAM78A, ZNF493, CYP20A1, SETBP1, ZNF124, ASH1L, LRRC37A2, TMEM50B, ATXN7, PLXNC1, FRYL, ZNF555, PLXDC2, PTPRE, LYPD5, BPTF, RASGRP4, KCNN1, FOXP1, TRIM38, ADRA1A, SMG1P1, DOCK2, GMEB1, MPV17L,
CARINH, TRIM13, DDX6, ZNF549, HLA-DQA1, MEFV, CLN5, CYP46A1, INTU, AASS, UBE2Q2P1, SLC12A6, USP33, KDM5A, TSHZ2, AKAP6, KLRD1, LCP2, PARP14, TCF4, STARD9, ASPA, RPS13P2, NAPG, PAXIP1,
C3orf62, JAK2, CYTH4, CCDC30, RILPL2, PLEKHA1, SETDB2, CEP76, CROCCP3, RP11-484L7.2, ABCA5, PNLIPP1, ZNF559, UBR1, ARL17A, ACTL11P, MAP3K13, PLEKHA5, BBS9, DGLUCY, PDE1B, ATRX, DMD, CLASP2, DMXL1,
ARHGAP15, RO60, SDCCAG8, ENTPD1, ERCC6L2, ANKRD44, RP11-226E21.4, MTR, C8orf34, ZMYM2, LY75, RRN3P1, POLK, NCR1, RABGAP1L, RP11-9J18.1, KDM7A, TUT7, LCA5L, ZMYM6, IRF2, YBX1P3, TNFSF14, SOS2, DMTF1
